Relations of Homo sapiens MDH1 in curated interaction databases, through Pathway Commons

MDH1 interacts with AAR2 (BioGRID) [PMID 28515276]; AARS1 (HPRD) [PMID 16263121]; ABAT (BioGRID) [PMID 35831314]; ABHD10 (BioGRID) [PMID 31536960]; ACO2 (BioGRID) [PMID 35831314]; ACTG1 (HPRD) [PMID 16263121]; ACTN1 (HPRD) [PMID 16263121]; AGR2 (BioGRID) [PMID 30575818]; AHCY (IntAct) [PMID 28877994]; AKR1C3 (BioGRID) [PMID 35831314]; AKT1 (BioGRID) [PMID 16027165]; ALDOA (HPRD) [PMID 16263121]; ARHGDIA (BioGRID) [PMID 24981860]; ATF1 (BioGRID) [PMID 21988832]; ATG5 (IntAct) [PMID 20562859]; AURKA (BioGRID) [PMID 32989298]; BAG1 (BioGRID) [PMID 34428256]; BAP1 (BioGRID) [PMID 35446349]; BIRC3 (BioGRID) [PMID 30948266]; BMI1 (IntAct) [PMID 34316702]; BRCA1 (BioGRID) [PMID 26831064]; BRD4 (BioGRID) [PMID 32416067]; BROX (BioGRID) [PMID 35831314]; CD274 (BioGRID) [PMID 32941674]; CDC42 (BioGRID) [PMID 31478661].
MDH1 interacts with CFTR (IntAct) [PMID 26618866]; CHRM2 (IntAct/BioGRID) [PMID 28298427]; CMBL (BioGRID) [PMID 35831314]; CS (BioGRID) [PMID 31536960]; CSMD2 (IntAct/BioGRID) [PMID 30021884]; CST1 (BioGRID) [PMID 36369321]; CSTB (BioGRID) [PMID 24981860]; CTSS (BioGRID) [PMID 35831314]; CTTN (IntAct) [PMID 28877994]; CUTA (BioGRID) [PMID 31536960]; CYCS (BioGRID) [PMID 24981860]; DAG1 (IntAct) [PMID 30914516]; DDTL (BioGRID) [PMID 24981860]; DLD (BioGRID) [PMID 31536960]; ECI1 (BioGRID) [PMID 31536960]; EEF2 (HPRD) [PMID 16263121]; EFTUD2 (BioGRID) [PMID 28515276]; EGFR (IntAct/BioGRID) [PMID 20029029, 31980649]; EIF3H (HPRD) [PMID 16263121]; EIF3M (HPRD) [PMID 16263121]; EMC1 (BioGRID) [PMID 27342126]; EMC2 (BioGRID) [PMID 27342126]; ERBB2 (IntAct/BioGRID) [PMID 31980649]; ESD (BioGRID) [PMID 22939629, 26344197]; FABP5 (BioGRID) [PMID 35831314].
MDH1 interacts with FASN (HPRD) [PMID 16263121]; FLNA (HPRD) [PMID 16263121]; FUS (BioGRID) [PMID 21988832]; GAPDH (HPRD) [PMID 16263121]; GATD3 (BioGRID) [PMID 35831314]; GLRX (BioGRID) [PMID 26344197]; GNAI2 (HPRD) [PMID 16263121]; GOT1 (BioGRID) [PMID 26344197]; GPC1 (BioGRID) [PMID 27576135]; GPD1 (HPRD) [PMID 10190973]; GSK3B (BioGRID) [PMID 30711629]; GSR (BioGRID) [PMID 31536960]; GSTO1 (BioGRID) [PMID 35831314]; HIBADH (BioGRID) [PMID 26344197]; HMGCS1 (BioGRID) [PMID 31536960]; HNF4A (BIND) [PMID 14988562]; HSD17B10 (BioGRID) [PMID 22496890]; HSP90AA1 (BioGRID) [PMID 16263121]; HSP90AB1 (IntAct/BioGRID/HPRD) [PMID 16263121]; HSPA1A (BioGRID/HPRD) [PMID 16263121, 32687490]; HSPA1B (BioGRID/HPRD) [PMID 16263121, 32687490]; HSPA7 (BioGRID) [PMID 32687490]; HSPB2 (IntAct/BioGRID) [PMID 26465331]; HSPH1 (HPRD) [PMID 16263121]; HTRA2 (BioGRID) [PMID 31536960].
MDH1 interacts with IARS2 (HPRD) [PMID 16263121]; IFI44L (IntAct/BioGRID) [PMID 30833792]; INPPL1 (BioGRID) [PMID 35271311]; IQCB1 (IntAct/BioGRID) [PMID 21565611]; JUN (IntAct) [PMID 25609649]; LACTB2 (BioGRID) [PMID 35831314]; LAP3 (BioGRID) [PMID 31536960]; LDHA (BioGRID/HPRD) [PMID 16263121, 22939629]; LDHAL6A (BioGRID) [PMID 26344197]; LDHAL6B (BioGRID) [PMID 26344197]; LDHB (BioGRID) [PMID 26344197]; LDHC (BioGRID) [PMID 26344197]; LMNA (BioGRID) [PMID 35271311]; LMNB1 (BioGRID) [PMID 35271311]; LRRK2 (IntAct/BioGRID) [PMID 31046837]; LTB4R2 (IntAct/BioGRID) [PMID 28298427]; MAP3K7 (IntAct/BioGRID) [PMID 32707033]; MAPT (IntAct) [PMID 35063084]; MAX (BIND) [PMID 12808131]; ME1 (IntAct) [PMID 34547241]; MED20 (IntAct/BioGRID) [PMID 25281560]; MMGT1 (BioGRID) [PMID 27342126]; MPP3 (IntAct/BioGRID/HPRD) [PMID 16169070]; MSX2 (BioGRID) [PMID 35356984]; MTHFD1 (HPRD) [PMID 16263121].
MDH1 interacts with MTPN (BioGRID) [PMID 24981860]; MYC (BIND) [PMID 12808131]; MYG1 (HPRD) [PMID 16263121]; MYH9 (HPRD) [PMID 16263121]; MYLK4 (IntAct/BioGRID) [PMID 32707033]; NANS (HPRD) [PMID 16263121]; NAPA (IntAct) [PMID 28877994]; NAPG (IntAct) [PMID 28877994]; NFKBIA (BioGRID) [PMID 35271311]; NFU1 (BioGRID) [PMID 31536960]; NHERF1 (BioGRID) [PMID 22939629]; NMRAL1 (BioGRID) [PMID 31796584]; NTRK1 (BioGRID) [PMID 25921289]; NUMA1 (HPRD) [PMID 16263121]; OAT (BioGRID) [PMID 31536960]; ONECUT1 (BIND) [PMID 14988562]; OXCT1 (BioGRID) [PMID 26344197]; PC (IntAct) [PMID 34547241]; PCDH7 (BioGRID) [PMID 36762613]; PDXK (BioGRID) [PMID 26344197]; PGD (BioGRID) [PMID 31536960]; PGK1 (HPRD) [PMID 16263121]; PGM1 (BioGRID) [PMID 22939629, 26344197]; PGM2 (BioGRID) [PMID 26344197]; PHGDH (IntAct) [PMID 28877994].
MDH1 interacts with PIH1D1 (BioGRID) [PMID 28515276]; PINK1 (BioGRID) [PMID 31300519]; PKM (HPRD) [PMID 16263121]; PLEKHA4 (BioGRID) [PMID 31091453]; PLEKHA7 (IntAct) [PMID 28877994]; PMAIP1 (BioGRID) [PMID 32913203]; PPP1CA (IntAct) [PMID 25593058]; PRDX5 (BioGRID) [PMID 22939629]; PRDX6 (BioGRID) [PMID 22939629]; PRKCZ (IntAct/BioGRID) [PMID 32707033]; PRKD2 (IntAct/BioGRID) [PMID 32707033]; PRKDC (HPRD) [PMID 16263121]; PRKN (BioGRID) [PMID 23503661, 35256949, 35509820]; PRMT1 (BioGRID) [PMID 34728620]; PSAT1 (HPRD) [PMID 16263121]; PSMB5 (HPRD) [PMID 16263121]; RBM39 (BioGRID) [PMID 28302793]; REXO2 (BioGRID) [PMID 31536960]; RPL5 (HPRD) [PMID 16263121]; RPL7 (HPRD) [PMID 16263121]; RPLP0 (HPRD) [PMID 16263121]; RPN1 (IntAct) [PMID 28877994]; RPRD1B (IntAct) [PMID 28877994]; RPS28 (BioGRID) [PMID 24981860]; RPS3A (HPRD) [PMID 16263121].
MDH1 interacts with RPS4X (HPRD) [PMID 16263121]; RPS6 (HPRD) [PMID 16263121]; RPSA (IntAct/HPRD) [PMID 16263121, 28877994]; RRBP1 (IntAct) [PMID 28877994]; RSPRY1 (IntAct) [PMID 28877994]; SAFB (IntAct) [PMID 28877994]; SAR1B (BioGRID) [PMID 35271311]; SCCPDH (BioGRID) [PMID 26344197]; SDC4 (IntAct) [PMID 28877994]; SDHA (BioGRID) [PMID 22939629]; SEC13 (IntAct) [PMID 28877994]; SEC23A (IntAct) [PMID 28877994]; SEC23B (IntAct) [PMID 28877994]; SEC24C (IntAct) [PMID 28877994]; SEH1L (IntAct) [PMID 28877994]; SEMA7A (IntAct) [PMID 28877994]; SEPHS1 (IntAct) [PMID 28877994]; SEPTIN2 (IntAct) [PMID 28877994]; SEPTIN7 (IntAct) [PMID 28877994]; SERF2 (HPRD) [PMID 16263121]; SERPINB5 (BioGRID) [PMID 16049007]; SERPINH1 (IntAct) [PMID 28877994]; SET (IntAct) [PMID 28877994]; SETD1A (IntAct) [PMID 28877994]; SF1 (IntAct) [PMID 28877994].
MDH1 interacts with SFPQ (IntAct) [PMID 28877994]; SGF29 (IntAct) [PMID 28877994]; SGTA (IntAct) [PMID 28877994]; SH3GL1 (IntAct) [PMID 28877994]; SH3KBP1 (IntAct) [PMID 28877994]; SHKBP1 (IntAct) [PMID 28877994]; SIPA1L3 (IntAct) [PMID 28877994]; SLBP (IntAct) [PMID 28877994]; SMN1 (IntAct) [PMID 28877994]; SMN2 (IntAct) [PMID 28877994]; SMTN (IntAct) [PMID 28877994]; SNRNP70 (IntAct) [PMID 28877994]; SNW1 (IntAct) [PMID 28877994]; SNX9 (IntAct) [PMID 28877994]; SOD2 (BioGRID) [PMID 26344197, 31536960]; SORBS1 (IntAct) [PMID 28877994]; SORBS2 (IntAct) [PMID 28877994]; SOX2 (BioGRID) [PMID 34732716]; SPINT1 (IntAct) [PMID 28877994]; SPR (BioGRID) [PMID 26344197]; SPTAN1 (IntAct/HPRD) [PMID 16263121, 28877994]; SPTBN1 (IntAct) [PMID 28877994]; SQSTM1 (IntAct) [PMID 28877994]; SRC (IntAct) [PMID 28877994]; SRRM2 (IntAct) [PMID 28877994].
MDH1 interacts with SRRT (IntAct) [PMID 28877994]; SSR1 (IntAct) [PMID 28877994]; STOML2 (IntAct) [PMID 28877994]; STON2 (IntAct) [PMID 28877994]; SUCLA2 (BioGRID) [PMID 31536960]; SUCLG1 (BioGRID) [PMID 31536960]; TAF1 (BIND) [PMID 12808131]; TARDBP (BioGRID) [PMID 29715546]; TBCA (BioGRID) [PMID 24981860]; TCP1 (HPRD) [PMID 16263121]; TENT5C (BioGRID) [PMID 32963011]; TERF1 (IntAct/BioGRID) [PMID 21044950]; TERF2IP (IntAct/BioGRID) [PMID 21044950]; TP53 (BioGRID) [PMID 19229245]; TPI1 (BioGRID) [PMID 31536960]; TPM3 (HPRD) [PMID 16263121]; TRIM24 (IntAct/BioGRID) [PMID 24981860]; TRIM25 (BioGRID) [PMID 29117863]; TRIM67 (BioGRID) [PMID 36215168]; TTC3 (IntAct) [PMID 35914814]; UBA1 (HPRD) [PMID 16263121]; UBE2M (BioGRID) [PMID 28581483]; UQCRFS1 (BioGRID) [PMID 26344197]; VCP (BioGRID) [PMID 35562734]; XPO1 (HPRD) [PMID 16263121].
MDH1 interacts with YWHAB (BioGRID) [PMID 31536960]; ZRANB1 (BioGRID) [PMID 35944360].
MDH1 is in a complex with ME1 (IntAct) [PMID 14681455, 34547241]; PC (IntAct) [PMID 14681455, 34547241].